GO term: U5 snRNA binding
Species: Xenopus tropicalis
Database: Gene Ontology annotations
Description: Binding to a U5 small nuclear RNA (U5 snRNA).
Identifier: GO:0030623
Parent terms: is a snRNA binding
Aspect: molecular function
Evidence codes: IBA biological aspect of ancestor; IEA electronic annotation

Genes annotated directly (2):
- eftud2 (elongation factor Tu GTP binding domain containing 2): enables, IBA
- prpf8 (pre-mRNA processing factor 8): enables, IEA
